Set: Lymphoblastoid BTO:0000773 X126.126 HM46.GM12878
Species: Homo sapiens
Database: Enrichr library ProteomicsDB 2020
Set type: proteins with high abundance in a cell line or tissue by mass spectrometry
Resource: https://www.proteomicsdb.org/

Genes (204):
DDX50, ZFAND1, CASP3, NDUFA6, GNG5, PSMA4, MGLL, POLI, RTCB, FCER1G, ITGB8, PHF21A, NOL6, TSPAN10, TBC1D23, FAHD1, RRAGC, RGL2, RAB8A, LATS1, ATP8B3, EDF1, BCAT2, TPCN1, TNRC6C,
NAA15, WDR82, AHDC1, PHF12, CD53, SYAP1, FTH1, CASZ1, TOR1A, TLK1, SLC39A7, ARF1, ATP5PD, EPC1, NDEL1, RMDN1, UBE2V2, MRPL37, ARMC6, SLC38A1, RBM39, RRAGA, TREX1, NUP62, CYBA,
THUMPD1, TBX3, MT-CO3, TTC9C, RPA2, CPSF7, NSUN4, CPSF6, SLAMF1, AASDHPPT, LMTK2, XRCC1, ADAT1, INO80, OAS1, PFN3, PCYT1A, RPL24, FUCA1, SENP6, SERPINB9, DNAJB6, DECR1, MAP4K2, KDM6A,
BCOR, TIGAR, CORO1C, COMMD2, CSPP1, AAK1, SLC25A20, MAD2L1, ZRANB2, TOX4, IDH3A, IFIT3, LYST, SSR3, LGALS9, CD37, CBX5, TMEM126A, RSL1D1, EVI5, PMPCB, GPR183, TNRC18, COPS8, HGF,
TNPO3, UBA52, MYO1G, COPS2, SNU13, PABPC4, TMEM160, DTNBP1, USP40, MBNL1, SIK2, NOP10, ACADM, GRWD1, DACH2, TOMM20, NT5DC4, SREBF2, BET1, RNASET2, CPNE3, TOMM5, ARF3, PSMD13, AIMP1,
IFI44L, GNB1L, H1-3, GNAI3, PLXNA2, DACH1, FBXO11, TIMM17A, TRERF1, MS4A1, SLAIN1, MRPL10, REST, MYCBP, EIF2AK2, JUNB, MRPL21, POLD1, MRPS5, MT-CO1, ADSS2, DLAT, NOL11, ARHGAP39, TOE1,
THOC7, LSM7, TMOD2, PAN3, COX7A2L, ATAD3A, TTC21B, ZBTB2, EDC3, MANSC1, GRHPR, APEH, EIF5B, STAT6, TRPC1, NT5DC1, STARD13, SAR1A, RPL26, EXOSC5, MRPS24, API5, MRI1, LARP6, BARD1,
ME2, SCO1, ARL6, CBFA2T2, TSPAN3, DEK, CIBAR2, IST1, CIP2A, MRPL53, MOB3A, MX1, KLHL34, NOPCHAP1, ERG28, PSMA1, LSM6, SNX14, ELL, GTF2IRD1, H1-4, NDUFA12, ZC3H6, EIF4E, ITIH4,
TAPBP, ISG15, FAAP100, UROD
